Organism: Homo sapiens
Source: TFLink, small- and large-scale evidence (part 2 of 4)

Targets, continued:
C1RL, DESI1, NDUFA12, PORCN, FCRLA, CERS6, UBIAD1, GADD45A, PALLD, MYO3A, EVPL, ARRDC4, PABPC1L, TLCD5, GTF3C4, LRRC37A3, PARK7, UNC119, PHC3, PAFAH1B2, ZDHHC3, ABHD4, CCDC107, SNAP91, COPG1,
XK, RPGR, LARP4, SAMD4A, C1orf167, CCDC102A, YBEY, NRDE2, CCDC192, SP110, MRPS9, HIGD1A, RIOX1, CLPX, CXorf65, STMP1, PPM1E, KIAA0753, RMI1, PRPF40A, PTGIR, EID2, NPAP1, ATXN7L3, USP3,
ALOXE3, DDC, BPNT1, SLC44A3, SPACA5, LPCAT4, ANKRD65, CETN2, CARMIL3, SERPINH1, VRK1, C8orf82, GON4L, IARS1, BRD3, SETD5, FAM227A, SCNM1, IRF6, ANGPTL6, OXER1, ZNF30, LMO4, TMEM255B, ARRB1,
FRA10AC1, SPRING, DTX3, RPL34, SLC25A1, SMIM10L1, CLCN3, MPP1, LITAFD, POFUT2, CATSPERG, LAPTM4A, ZNF222, ZNF616, NFATC1, URB2, S100PBP, ZNF516, FOXM1, TANC1, KCNH5, TP53INP1, ATP6AP2, RPH3AL, DPF2,
FAM234A, LCN2, USP4, ZFYVE26, CCT8, P2RX2, HAPLN3, FIGN, ABCA3, STK11IP, GLUD2, TNRC18, ZBED5, NPDC1, PMPCB, MREG, NUDT5, PAPLN, ZCCHC24, SIDT1, ZNF33B, LSM11, NDUFV3, TMEM42, SLCO6A1,
USP19, MDC1, VSX2, GPSM1, TDRD7, TENT5A, TSSC4, HPX, UBR2, ARB2A, SAMD3, CATSPERZ, CD4, IFFO1, ACTRT2, EVI5L, ZNG1C, NRK, GBA1, TRAPPC2B, ZC3H4, NUDT16, CTDSP2, MAGI3, ZNF444,
FAM219A, CISD1, IFITM2, RSBN1, SYTL1, CDH16, SYCP2L, SLAIN1, ESRP2, GNA13, NAALADL2, XRCC1, PAAT, PGLYRP2, GCNT7, PSMC3IP, HAND2, BHLHE22, C17orf107, SEPTIN11, SNX25, GPD1, TNFRSF9, NANOGNB, BPNT2,
GEMIN5, KLHL35, CCR5, ZNF780A, ROMO1, XRCC3, CLEC11A, NOMO3, RANBP10, PPIH, SYNPO, GCK, ZNF219, WDR74, ECT2, GNLY, MSTO1, RUNX3, SRSF6, DNMBP, RNF138, NOS3, LYSMD4, IMMP1L, LBP,
OAT, ZNF625-ZNF20, SYT7, CCDC33, KAT6A, C18orf21, BRCA1, QSOX1, DNAAF2, IRX6, HOXD12, HS3ST3B1, CFAP54, GGCX, NCEH1, KIAA0513, EVL, LPCAT1, DENND10, GRIK3, ZFAND6, DUSP19, IRAK1, CGRRF1, FEN1,
HCFC1R1, GTF2A2, DNAJC5, INPP5A, BZW2, DAAM2, EHD3, RHBG, RIC8B, ELOB, NEU4, ZNF513, TMEM8B, BRWD3, SLC16A13, RUSC2, CDT1, AP1AR, ZNF514, MPG, RAVER2, HNRNPUL2, OGDH, RBX1, SCAF11,
FIGNL2, NEIL2, SPPL2B, FBXL5, AKT3, GSDMB, MTG1, TBL1X, YTHDF3, PSTPIP1, CABP2, ZNF605, KHDC4, ABCB10, PIP4P1, PTEN, TKTL2, GRIP2, ANKUB1, GASK1A, BIRC2, UBXN2A, BDNF, IQCE, BOD1,
NDUFS8, DUSP28, COPB2, DDN, SGF29, PMM1, ARID2, ZNF446, UCK1, POLM, ATP2B2, CORO1A, ROM1, NUP210, ISL1, RSU1, SPEM1, CCDC175, JOSD2, C5orf34, TEX30, ANKRD10, NKAIN3, SP4, INVS,
MRC2, FBXW5, ITIH2, XKR7, SGCA, CENPX, ADAMTS20, RAD54L, REEP6, CLPB, SVIL, ST20, ZZZ3, N4BP2L1, AK2, SH3PXD2A, MS4A6A, ELK4, MBD6, CANT1, INSL6, NCAPD3, MEI1, AIMP2, RAB40C,
FHIT, FKBP14, FAM120A, ARHGEF11, CIDEB, GNPNAT1, SAP30BP, JAK2, IL17RA, MARF1, CLTC, ZNF852, PCMT1, TTC7A, HCRTR1, ZNF860, EDEM1, TASOR2, SCARB1, ANKRD46, PSRC1, CCDC120, LY9, PHOSPHO1, RBM8A,
RPS29, MAPKBP1, ADAM19, ZNF618, CPT2, TIGAR, LYZL6, PHYH, SYNE2, RBM17, WDR27, FUT3, TTC4, ENC1, OOEP, CCDC137, VIPR1, FAM76A, PRPF3, FBXO17, KCNQ1, PAICS, ZNF23, ASIC3, PSMD7,
NUP88, CLIP1, SACK1B, SMG6, NOP16, SPATA6, NEK1, C1QTNF6, H2AC12, PRDM2, GM2A, CTXN1, ADGRE5, C10orf90, LCMT2, PRRC2C, RIMKLA, LAMC1, PFN3, SZT2, ATG7, RNF2, SH3RF3, RPS27A, CHDH,
GTF2H5, FURIN, IL40, ALDH3B1, ERICH6, BAG3, GRB7, AASDHPPT, ME1, GARRE1, MYL6, DTX1, NFKBIA, CTBP1, SLC30A6, KIAA1328, RANGRF, GPR4, PIAS4, TBL1XR1, SFXN5, ECE2, ZNF319, UXT, COA7,
IVNS1ABP, RNASET2, SF3A2, TMEM260, SLC24A3, USP20, WDR77, TUBGCP2, ETNPPL, SULT4A1, NUDC, SLC45A1, IKZF5, FXYD1, RBM44, ATG2B, CCDC167, SSH3, ADPRS, SLC4A7, NIF3L1, DENND11, ATP13A1, RHOQ, SMIM30,
CCDC191, CNEP1R1, TFEB, RCC1, TMEM98, PTCH2, RPS6KB2, RASGRP4, STT3B, EIF2AK4, WDPCP, FKBP1B, RAD9A, PRELID1, ARID5B, GLB1, MCM5, TMEFF1, CNKSR3, ONECUT2, ERO1B, TSPYL2, SNRPB, BTG2, SLC7A2,
NDUFS6, MRPL27, LAMB2, DNAH2, SIGLEC10, PRSS16, ALDH7A1, SLC35B3, RNASE11, PAM16, CSF3, CADM2, PLOD3, TMEM268, RPL13, ZBTB4, TRAPPC10, TOP3A, ARPC2, ZNF689, SRRD, UQCC4, GJD3, PDGFA, EIF1AD,
RTN2, GLDC, UBXN2B, ACADSB, KRABD4, HTR3B, ELAVL1, TEX2, CSRNP1, RCC1L, CNOT2, NICOL1, SFN, FAAP100, EPN1, CDC26, COL2A1, TUBE1, CYBB, PAK1IP1, ZNF177, TMEM131L, B4GALT2, ZNF335, ANO1,
MRM3, KIF7, FBLN1, PNPLA8, OBSCN-AS1, SOX2, PLAA, DIPK1A, HDGFL2, EXOC6B, CSRP1, TSPAN14, RAB18, CEBPZOS, CAGE1, STAT2, WNT10A, HNRNPA0, TTC14, SNX14, MNT, PPAT, POU5F2, DPM2, ZNF487,
MAOB, RCC2, PPID, THEM5, TAF10, SFTA2, BOLA1, LOXHD1, C11orf16, IGSF3, VAMP2, COMMD7, BATF, ZNF391, ZNF808, EFR3A, METTL3, CREG1, GFAP, C8orf33, SMIM10, PHF20L1, GNPTAB, TBX3, HOXB4,
DCLRE1C, EFR3B, GAREM1, UVSSA, PRR15L, BNC2, MANF, PCDH10, IRF2BPL, IL7, AFAP1L1, PPP1R21, OLFM1, GH1, KCNE5, BSG, PLEKHG5, RITA1, PCBP2, OGDHL, NACA, CYB5R4, SCN9A, CEMP1, ACSL5,
SOST, FOXC2, PIGT, APOC3, NAXD, PES1, NHERF1, ARL3, PRPF18, GNMT, EMID1, CPSF6, TLE6, INPP5F, PRSS41, RNF14, CHAF1A, MAN1C1, CYB561A3, SERINC4, SERP1, RSRC1, DYNC2LI1, RBAK-RBAKDN, SCYL1,
IGSF9B, OPN1SW, TRAPPC6A, NMU, CNOT4, ZKSCAN4, CHMP1B, PDGFRA, EAF2, SFI1, MTERF1, HAUS3, RHEX, TRAPPC11, STXBP5L, INTS10, SCIMP, FBXL18, TMEM121B, REN, CCNJ, ZNF445, TMEM116, RAB25, DNAI7,
NFKB2, MSI1, NRXN2, BBS1, TMA16, MCFD2, GPR35, TMEM132B, PRUNE1, PDE6B, ATP1B1, RGS9, RSRC2, SLC19A1, NOTCH3, ANGEL2, TECPR1, RAB11FIP5, LRIG1, IRX5, TPK1, TGIF2, ATP8A1, FCHSD2, GDPD1,
NME9, KCNJ6, SIGLEC15, FOXH1, ERFL, GTF3C2, ZFP3, DEPDC4, ZZEF1, EPHX2, PLPPR2, ROBO1, C19orf38, SPRY4, EEFSEC, DGCR8, CD177, PTPRN, PLK2, METTL5, CDK13, ZBTB20, PARP8, TLX2, LYRM2,
SNX8, FTH1, ATXN1L, ROCK1, CARD6, FAM220A, KRTCAP3, LIMD1, AGXT, WDR83OS, CAMLG, TSPAN4, FSD1, NECAB3, PACC1, GUCY2F, CD80, MTARC1, CPZ, NPC1L1, B3GNT2, TBC1D5, AGL, CCR4, ATPAF1,
NDEL1, HOXC4, BCAS4, CEACAM21, CCDC15, POLR2A, UNC13B, ALKBH1, CPSF4, BICD2, MFSD6, ZNF480, KRCC1, RLF, SLC20A1, CHRNA5, ADPRHL1, DNAJB2, KRT7, CYP2F1, EHD1, PTPN13, SF3B6, CDC20, ATF7-NPFF,
SLC37A2, TMEM178B, UBE2V2, NDUFA10, ZNF496, NAPA, PIGX, SPINK4, WDR33, NIPSNAP3A, KDELR1, ARL11, TRIM23, ZC3H11D, SFXN3, CCR1, WDR13, RAB29, PCNA, ISL2, TNFSF13, SLC49A3, RBM3, C19orf12, ATXN7L2,
OSCP1, ENTPD3, UTS2R, ZNF410, DENND2A, CTTN, GLRX3, TFB1M, EPS8, PIEZO1, REPS2, RTBDN, PMAIP1, SARM1, NBEAL2, SBF2, AHNAK2, NIPSNAP3B, CNN2, PPP1R26, PAXX, GPR153, ERVK3-1, RAB6B, DGCR6L,
PDPR, SMOC2, ZNF292, PCK1, MAMDC4, METTL15, MCM2, MIER1, MYO1F, ADCYAP1, BEX5, CCDC82, SBK2, ZC3H11A, TBP, FCGR2A, TLNRD1, MORN2, OSTM1, NR3C1, LLPH, QDPR, SPATA20, TSPAN11, PTPRM,
PSIP1, CLDND1, PI16, AHRR, ICAM2, PRR29, SKIL, CCDC78, PTOV1, MND1, VPS54, TOR2A, SH3PXD2B, UBASH3A, STC2, SNRNP48, DAPK2, RPL22L1, GVQW3, PDE3A, SPTLC1, METTL25B, RBPMS, ATP6V0A4, PACS2,
FHL3, IRAG1, AKAP17A, RWDD1, PCOLCE2, EOLA2, SF3B5, BCL2, CYB5R2, GOLT1A, PRDX1, PPFIA1, NKX2-8, CUL9, TRAV4, SGTA, ZNF404, VWA3B, FANK1, STIL, NUDT16L1, FERMT1, GBA2, GTF3A, PPP1R1C,
CALHM3, TBL3, SEC14L2, TTC6, SCAMP3, RGL2, ARID4A, SLC43A1, SLCO5A1, SNU13, NDST2, PSAP, AURKC, PPME1, B3GNT5, SYTL2, VPS13B, GSE1, TMEM150A, LDAH, CDK12, SLIRP-OT1, BRD2, PAX5, SOCS1,
SRRM3, DBF4B, MICU1, SELENBP1, GRIN2A, CDC42BPB, TMTC3, IGLV4-69, SLC48A1, NF2, STX1B, SKIC8, C11orf24, MNX1, PILRA, LINC02961, PDHA1, SLC25A34, EXOSC7, CNOT10, FKBP8, ATG16L2, CCNB1, RSRP1, HAVCR2,
SLC75A1, FXR2, NANP, TMEM87A, COMP, FAR1, OLFML1, CYSRT1, KRABD2, HOXA11, SUGCT, NALF1, SULT2B1, ZNF747, DHTKD1, SPTBN5, INCA1, DRD1, HIP1R, PER1, CLTCL1, EIF1B, DNAAF8, PMEPA1, PASK,
ZNF440, TIGD1, MGAT3, KCMF1, DAO, DAPK3, HSF2, CD9, S1PR2, DDX1, CNOT11, PITPNM3, TK2, SRD5A3, PALM2AKAP2, ZDHHC24, ADAM33, KATNBL1, BCL2L1, PLEKHH1, FGF4, ADGRG1, LHX8, OBSL1, GANC,
KLK8, FAAH, CRYL1, GIGYF2, ZFHX2, MAFA, HEMK2, USF3, PBX2, CEP350, WAS, RTN4RL1, SLC4A3, SLC13A3, RUSF1, EPHA4, EMC6, KCNB2, PERM1, ZNF165, TEDC2, RGS9BP, MRPL36, KCNAB2, BGLAP,
PMCH, TOB1, KCTD10, SPTBN2, ACVR1, ZBTB48, SLC25A48, ALG5, BTBD7, ATP13A4, INCENP, C1S, EML1, LYL1, PPIC, TXNDC2, UBE2R2, C19orf84, WWC3, ABHD13, GCM2, ZNF737, SWT1, PFKFB3, GCH1,
MPST, PIR, CDHR1, CDK9, MAPK15, LCLAT1, UCN2, PCSK1, TOB2, PGBD5, NBR1, ZNF500, ZGPAT, TVP23A, MANBA, BAG5, LSM1, RHOBTB2, HAPSTR1, BTRC, H3C1, SLC38A12, RAD18, CCDC121, SEMA4D,
TTC34, HEPH, MRPL51, SERINC5, MBTPS1, PAPOLB, IGFL4, LEMD3, SYNJ2, NOD2, HIP1, ZNF138, PM20D1, TXN, BCAS3, TOMM6, CCBE1, CARD14, TASOR, FLOT1, EGFLAM, CNMD, UQCRC2, PGLS, SLC6A18,
CEPT1, ARPC1A, SYNDIG1, LONRF1, NOC3L, SECISBP2L, SGSM2, GLOD5, ERRFI1, CBR1, HLA-B, UBE2A, CCL22, GNG7, PGC, TADA2B, REEP4, IBA57, LASP1, AKT2, RSL24D1, ABCD2, HCN2, HCFC1, MEPCE,
PELI1, NOL3, WIPF1, MKI67, MEOX1, GPR61, UQCRQ, NSMCE2, ATF1, PEX3, FREM1, SLC34A3, ABCC2, FAF2, SLC35D3, MAP3K9, ST3GAL1, DNAJC8, ITFG2, TUT4, GPX5, CHORDC1, MACIR, DOK3, NEK4,
HIRA, RHOC, PLEKHA6, ZNF652, MTA2, DLG2, TRAM1L1, SLC35A4, ANXA9, PARP9, LOC102724159, ATP6V0A2, RRP15, RIMS4, LRRC26, SLC38A1, KRT13, CPEB3, TCF4, DENND2B, MBTD1, SNCB, KLRG1, KEAP1, SLC67A2,
ATP6V0E1, DNM2, KCNK12, ANKRD54, NEB, NEK8, ZNF215, BSND, SORT1, FOSL1, MTHFD1, ARMC6, RND3, HOXD4, PNCK, TRDV3, ATXN2L, USP49, ZBTB21, MCM4, MTMR2, FGF11, ST14, LRRD1, EEF2K,
CIB3, TXNRD3, DIXDC1, STOX2, CD72, SERPINE1, PER2, CROCC, PLCL1, ZEB2, RAP2C, EFNB3, MAIP1, FRMPD2, ZNF214, XRRA1, ZNF544, SEMA5B, MST1, TPPP2, SNRPD1, HADHA, IGF2BP3, PEX11B, SPHK1,
VPS72, ENOX2, DLG4, HEYL, MARCHF5, PRIM1, RAD51B, PPP2R2C, CEBPB, HIBADH, MTHFSD, PHKA1, MTARC2, ISG20, GABARAP, SETDB1, C11orf68, C1QBP, HSPD1, CLPSL1, DNAJC10, MAP3K21, RC3H2, RBM33, VPS33A,
ANAPC1, ABITRAM, KCNMB4, REXO1, RPL7, PARP2, VEZT, IRF9, LRPAP1, USP32, PAPSS2, RBBP5, CD74, KPNB1, EVX2, COG4, TBCC, SLBP, PSD2, NMBR, PCED1A, RNF113A, GNPDA1, TUBD1, CNTROB,
TXLNG, ZNF530, ME3, ZW10, GUK1, CGAS, POC1A, AJUBA, HRH3, SPOCK2, TSC22D1, NDUFB3, TACC2, RYR2, HMMR, NR1D2, GARIN5B, BEGAIN, RNF181, VSIG8, ZNF568, NHLRC2, GPAA1, ADARB1, ZDHHC11,
COL27A1, GRAMD2B, CCDC32, TTL, RIPK2, HDAC4, DUT, FAM161B, GJC1, CFAP221, HPCAL4, ECPAS, SVEP1, NEDD8, NBPF1, FAM163B, ZNF624, HAPLN4, ZMYND8, ETV4, SLC2A8, PRG3, ZNF623, MCEE, NAA40,
CDCA8, ARHGEF19, MAP1B, AP2B1, TNIP2, SAP30L, NXNL2, TSHZ3, KCNC4, AUNIP, ALKBH4, APBA1, FCHO2, CAD, IL11RA, ZMYND12, METTL16, ITGA9, PPM1D, RNF213, ZNF750, EFHC1, BMF, CCDC183, FAM174B,
SH3RF1, AKIRIN2, IMPA2, RAB6A, TERF2IP, TMC8, CEL, PPHLN1, N4BP2L2, HSD11B1L, PEX26, CHST10, PIWIL1, UBE2G1, SFT2D1, B4GALT4, COL5A3, FNDC1, REM1, CHST12, RASEF, PSTK, PCLAF, ZNF606, CLASP2,
GIN1, ZBED3, DTX4, CRYBG3, ZNF492, HIVEP1, ZNF28, GLRX2, PLPP5, SPMIP4, ANKS6, RNF217, SFSWAP, CEP295NL, USP1, LHPP, GIT2, MBOAT1, POMK, ETV1, NSFL1C, TIMM23, HOXA9, APLP2, CEACAM20,
MARCHF2, FOXD3, RNF227, CBR3, JAG1, PIMREG, GOLGB1, JMJD8, PIK3C2A, GDF6, NKTR, SDR16C5, ALDOA, IGDCC3, ZNF140, CBX5, PLXNA2, MYBL2, MAML3, HMGN5, ASPHD1, EHD2, RANBP1, SANBR, MRPL41,
USP21, TMEM38B, CLIC4, FBXL4, ERI2, AFG2B, PWP1, FN3KRP, ARMC10, NXPE3, CEP104, FNDC3A, PRPF4, SLC35E2A, ZMYM2, SNX32, ATF7IP, OGG1, ZNF441, KDM7A, SEC14L3, ZNF77, TPRA1, SOAT1, SPDEF,
ACER1, ADAMTS3, CETP, CA2, ANKRD33B, RPL19, RFT1, MICAL3, STING1, H2BC5, NBPF3, PPP1R9A, LY96, RAB5A, TOMM20, SV2C, BTBD19, ARHGAP21, RPL26, HDAC10, MISO1, CHRAC1, GALNS, PTPRK, PRM3,
SHLD2, TULP1, HSD17B10, CYTH2, PPP5D1P, ASH1L, KASH5, C1orf21, PHLDA3, LMO1, FADS6, CEP162, NCOR2, CMC1, TNN, ODAD3, ME2, SHOX2, ITPR3, FNBP1, RAB11B, TMA7, SSNA1, APEX1, STIMATE,
RPS3A, AVPR1B, SOX21, FDPS, COL9A3, COL20A1, MMP11, TAGLN2, FKBP4, SRSF1, ZSCAN31, NEMP1, ZNF532, SRP54, RAB4B, ZNF821, TMEM74B, WNT9A, UBL4A, YARS2, SPINT2, DDX39A, IFNGR2, NEURL4, PCBP1,
ARID4B, DHX33, NEDD4, SETD4, CHAC1, IL5RA, CHKB-CPT1B, OSBPL9, UBE2J1, AP2M1, CRIPAK, SUCNR1, HECW2, SLC22A5, PSMD11, DACH2, GUF1, STXBP5, TNK2, DCPH1, OSBPL11, PSMC3, C5orf15, BIVM, SLC16A12,
TBC1D10C, ANKRD53, IRF2, EDF1, AGBL1, POLD2, RCCD1, SHFL, APH1B, ORM2, MTFR2, BCDIN3D, NR4A1, TULP4, LFNG, LSMEM2, PCCA, DGKE, C1orf50, VPS37D, CDS2, EARS2, FIS1, GBX1, SFMBT2,
NSUN2, CAMKMT, NUDT8, SLC22A15, NKAP, FAM43A, IFRD2, ADAM12, CCDC43, MTFP1, NELFB, NUDT11, ORMDL1, SELENOH, C2orf69, EXOSC9, C16orf95, LOX, LCMT1, KCNIP4, BAIAP3, NUP214, ZBTB18, ERBB2, FBXO28,
RORA, POP5, RNF32, C3, AFF2, ANKRD34A, RPUSD2, PISD, SNCG, TAF9, PPP5C, SCNN1D, YPEL3, CEBPE, RGMB, ITIH3, SLC12A4, MAP2K7, EXOC4, QSER1, PPM1H, ADGRG7, IFRD1, CTC1, SERF2,
PUS1, PALM3, ITGA5, DHX8, BFAR, SPRYD3, PTP4A3, SPTLC2, TTC29, ETHE1, RPL3L, TAOK3, TMCC1, CECR2, THAP5, PRKAB1, LHB, CFP, SRP68, CST3, BEAN1, PDRG1, RAD51AP2, ZNF285, DDX54,
RAB21, ORC1, SLC35A5, SNORC, NDFIP1, S100A13, ANKIB1, OFCC1, HEBP1, BAG1, RNF187, ZC3H6, PTRHD1, SLC33A2, PUM1, C1orf226, C1orf232, ASPG, IL15, TGS1, LRGUK, CIRBP, LTBP2, RSPRY1, RPL10A,
WDR81, PECR, CCL15-CCL14, GYPC, CLEC10A, VASH2, TTYH2, PIK3R4, PAFAH2, SDHAF3, DAGLA, NOLC1, EFNB2, BAD, PEX6, RPL11, TRIM74, HUS1B, APLN, CDK20, SOCS7, UCP3, PHLPP1, ANGEL1, MTG2,
USP16, SPINT1, CEP41, FRK, SAMD10, NOL4L, SCO2, ENGASE, BUB1, POU3F3, KCNIP3, SEZ6L2, ZMIZ2, ZNF428, IGFBP3, GATA6, SETD9, CNGA3, CXCL5, MAGIX, CFAP36, ELP1, ADO, ZNF460, DDX51,
TMEM240, ZNF740, PTCD2, TGFB2, TRIM27, CD46, PIAS1, MYO16, OTOG, HOXA4, RGS19, CTNND2, MYF5, CUEDC2, LRRC24, REX1BD, RBPJL, CDX1, NLK, TMEM221, PALMD, PRPSAP1, USPL1, NKX6-2, WDTC1,
ITGAX, RYBP, KIAA1549L, PPP3CA, GPATCH2, SLC27A4, IRGC, GOLPH3, HINT2, PPT2, RACK1, MATR3, NPW, TMEM132E, NPRL3, BRF1, XKRX, FMN1, IQGAP2, SEC23A, FBXO6, AKAP5, TMEM14C, ATOSB, KRTAP10-10,
TXNDC17, POPDC1, ALDH3B2, FDX1, ARHGEF37, ANKRA2, HSPA4L, ZMPSTE24, GJB4, PMS1, DLC1, CCDC122, S1PR5, GLIS2, GNGT2, KCNK1, R3HDM2, KCNN4, ZSCAN21, PEX11A, RNF182, TIGD4, TMEM204, CTNS, SLC5A6,
KIAA1217, KDM4D, BTNL8, SEZ6, CALY, ADIRF, JARID2, MSX1, SGCD, TMEM70, UBA52, OXSR1, ATP8B1, ABCF1, URGCP, ATP5MC3, CETN3, FIZ1, ARL8A, CISD3, PATE4, TAPBP, SYDE2, OTX2, SLC38A6,
RGS16, FGFR1, ZNF264, PDE4D, PPP1R36, NSMAF, HHATL, RBFOX2, SLC25A16, RBM22, EDAR, ZSCAN9, GALK1, OSR2, CWF19L2, FGF8, PROSER3, TLCD4, CRYBG1, MORC3, CFAP184, CYP26A1, RHOV, NID2, TBX21,
MTMR12, SNAPC3, BCL11A, CLIC5, IFI27, CNN3, TSEN34, PDCD5, TIMM50, CCDC169, ADCY6, GPX2, CREBL2, CARHSP1, ZNF212, STXBP3, PHKB, EBAG9, SNRNP40, LPAR1, INTS13, GPBP1L1, CLTA, CALCOCO2, GRPEL1,
FKRP, NDUFS2, WDR93, UBE2L3, TCP1, RBM14, RPAIN, RBSN, HEXB, ATP6V1F, ZNF75A, UHRF1, KLHL9, CNIH4, UBL5, ARL15, NARF, MRRF, ELMO3, PATL1, TNFRSF13C, SMCHD1, MTHFD2L, CCNI2, SRI,
KIAA0319L, CSRNP3, LDB1, NUTF2, TTC32, ZNF780B, B4GALT7, EXOSC8, VGLL4, GET4, DCAF10, WDR75, WDR1, CHST7, ATP6V0A1, FMO5, ETV6, YIPF7, RPF1, SDHA, SCAPER, TAF6, WBP11, ANKRD52, MAT2A,
GSK3B, TTLL9, TOMM70, ARIH2OS, SUPT5H, WWTR1, CHMP7, SLC16A6, ZNF354A, FOSB, TLE3, INO80C, TRIM56, H2BC12, DEAF1, AKT1S1, LCE3A, CDNF, SSX2IP, NAV3, SPATA13, WDR26, LRFN4, MAMSTR, PPEF1,
HSPE1, INO80, C9orf78, PIGO, C3AR1, CSPG4, TRMT112, MROH5, RINT1, GTF2I, SP140L, ABCA7, PARM1, SLC44A1, TUBA8, RNF44, SGO1, RMND1, PNPLA1, TRIM26, TRAF3, GOLGA3, GCNT1, ZNF48, LARP1B,
GCSH, DERL1, SETD7, RAD54L2, SCAND3, CNOT6, ARV1, SRCIN1, PKNOX1, STK4, IGLV2-14, SIK3, POLK, ACP2, BATF3, HIF1AN, CENPC, FANCG, PDZK1, PSG8, CYRIA, ZBTB10, MCM8, RESP18, CUL7,
HACL2, ZHX2, GULP1, ZNF586, SLC25A39, PYCR2, VWA5A, SLC36A1, DRAM2, ACKR2, ADORA2A, KRTAP4-1, MTRR, POM121C, DPP3, ARHGEF40, DGLUCY, PLEKHG2, EIF2B1, PARVA, MUTYH, LPCAT2, ADRA1A, TEX55, DEDD2,
PHYHD1, AMIGO3, RBM12B, PFAS, WDR62, POLR2H, ULK4, CERS1, COQ9, ATP8B3, WDR24, KMT2E, CIP2A, DAND5, ALOX5, VSTM2L, XCL1, POLR2J, CHRNA4, RAD51C, SMAD6, TSN, IGKV1OR2-108, COPZ2, YIPF4,
DSCC1, HBA1, LRRC36, HYAL1, CNNM2, MRPS14, PPP1R2, CANX, CEP85, LGI2, NRF1, CEACAM1, IL10RA, SDR42E1, ALDH5A1, AGO1, TPM1, ENO3, HIGD2B, TBC1D23, CAST, RPGRIP1L, SIGLEC14, ULK1, ADGRA1,
CSDC2, SNX30, GATD3, NKAIN1, GOLGA7, MYLK, CD274, TNPO3, TUT1, MDGA1, DHRS1, ARX, PDPK1, FADS1, CBFA2T2, BCOR, PLK5, SCN4A, OSBP2, LBR, STOML2, KRT15, ZBED4, CCNB3, IL2RB,
PXYLP1, APBB1IP, DCAF5, USP6NL, NAALADL1, ZDHHC9, PODNL1, TCHP, ARHGEF6, ZNF106, GSN, OVCA2, HNRNPM, BMP6, SMPD4, DNASE1, PNPLA4, VPS11, FKSG49, TSPAN7, ENDOG, S100A10, BOLA3, TCEA1, SCAF1,
ABCA2, MTRFR, ENPP4, TNFAIP8, HMCN1, FZD2, HSPB2-C11orf52, KIF9, IDNK, WWP1, PROX1, PRMT6, RHBDL1, ZNF341, ABHD1, DPY19L1, CD70, MFN2, TRIM16, CHRM1, BRF2, TFF2, AHCYL1, LDLRAD3, PFKFB4,
SLC39A3, MRPL54, SHCBP1L, VWDE, ABHD14B, TBCD, YIF1A, H2AP, PDF, TANGO6, VSIG2, SLC22A31, ASB16, SEC31A, KRT79, LRTOMT, COL24A1, EPN2, C2orf81, RARB, BRSK1, HAUS4, HPCA, GLI3, TSPYL6,
GAN, EIF4A3, RBM4, LRRC10B, RABL3, TF, DUSP2, NAT10, GINS1, CLOCK, PRR22, KCNH6, GPRC5C, FLRT1, SPRED1, FAM120AOS, PRXL2A, HNRNPUL2-BSCL2, GPHN, SLC37A3, HES6, BMPR2, HSPA4, PCARE, BASP1,
MYOD1, EPS8L2, FAM229B, DDX59, ESRRA, TOR3A, CTDSP1, MLKL, RAB30, MAT2B, DHRS7B, OFD1, SERINC1, BLOC1S3, ANKRD27, TIPARP, TCF19, XRCC2, MYL9, GET1, TNFSF4, IRX2-DT, ITSN2, NDRG2, ARMH2,
PRDX5, EIF4H, HNRNPA3, PPARGC1B, PSMD4, LRRC32, CHMP3, SCAND1, CIB1, TMEM54, KLRC4-KLRK1, SLC35G2, FITM1, C1orf56, DIO3, PDLIM1, TEX10, COPE, KREMEN1, MBLAC1, TRIM29, EPHA1, AKNAD1, CLDN7, ZBTB3,
SYCE2, FNBP4, CCDC83, KLF7, MZT2A, RNF183, ZNF397, DRC3, DVL1, PSMA7, ZNF16, FBXW9, HSF4, METTL23, DNAJC28, LHFPL4, C18orf54, PPT1, CACNA1H, DXO, RHOT2, SRSF5, CIB2, NDST1, CCN2,
CCT6B, CXCR4, CFAP157, ADORA1, FDX2, CDC40, LARGE2, NOTUM, INIP, BSPRY, HGS, FOXL3, SEC14L5, SENP5, SGK2, FGF16, EPPIN, LRRC74B, PSORS1C1, CYTH3, OSGIN2, RTCA, FBLIM1, MAPRE2, TECR,
ITGB1, RRAGC, WTAP, IMMT, MELTF, PLEKHA2, RPL36A-HNRNPH2, ATP5MG, BANF1, HES2, ZBTB26, ADAM17, DIAPH1, CEMIP, OSTC, HNRNPUL1, GPR148, TRPS1, MICAL1, TMIGD2, H2AC21, CDKAL1, NPY, MECOM, PIGQ,
RBM38, LLGL1, NFAM1, GGT1, EP400, IARS2, RALB, DNAL1, SLC25A10, ACVR2B, BCAP29, JUP, LRRC25, MAPK6, RPA3, YRDC, SUMF2, SRPK1, NAA30, CAMK1, STK11, FCSK, GRB14, EN2, WDR18,
PNMA8A, CEP55, C13orf46, NOVA2, ZNF770, YWHAQ, PPP1R3B, ZKSCAN3, TMPRSS13, CAB39L, PACSIN1, LY75, SAMD11, NIPSNAP1, CD47, POLR3H, FRAS1, MPDU1, MGA, ANKDD1A, SAGE1, RAPGEF3, HERC1, HSP90B1, TSC1,
ZNF611, CHST6, SSC5D, RAD23A, BLCAP, TFE3, IL27RA, NUDT18, MTMR10, TRMT9B, MLST8, RINL, NAXE, EPB41L5, TNFRSF19, ZNF185, CEP57L1, CCT6A, CREB3L2, DHRS12, SHARPIN, FUT2, ACO2, PEA15, TBX2,
DENND2D, EFNB1, B3GNT7, OS9, MCHR1, SEC11A, ATPAF2, EMP1, SCRIB, FSCN2, CT45A1, TBXA2R, TNFSF10, ZNF526, TAF9B, LEMD2, SCFD1, NKX3-1, ZER1, TRIM60, DYNC1LI2, VAX1, VPS13C, SWSAP1, GSR,
RNPEPL1, KPNA5, FABP6, GEN1, BCAT1, RTN4IP1, SOCS6, PHF10, MRPL14, COLGALT1, TSEN15, DNAJC1, DGKD, GALNT9, ANAPC7, VDAC1, GLYR1, MIOX, SLC5A10, ACBD7, SPI1, SGSM1, POLE, POLD1, GLS2,
SEL1L3, ZFP1, ZNF234, NBPF9, INKA2, SYNJ2BP, KDM2A, POMZP3, MBD2, OPTN, C3orf22, RANGAP1, CFAP53, GLT8D1, GLT8D2, CENPU, ZWINT, SLC35H1, SPATC1, ZNF592, NDOR1, GPIHBP1, CYP24A1, BICDL2, SHTN1,
ELL, PA2G4, EEIG2, TRIP6, RNF123, ACER2, C11orf98, CEACAM18, GNAS, SIKE1, CFAP69, ZNF622, MAP3K13, ARHGAP22, AEBP1, NCBP2, SFTPD, STEAP2, ZBTB7C, SP3, LNX2, APBB2, THSD1, DST, SLC18A3,
BAZ2B, AK1, KIF3C, VPS25, CITED4, HSDL1, RPS5, FAM9A, SAXO2, ULBP2, UBAC1, CLASP1, CCDC184, CYP2U1, PSMG3, CCNT1, MRPL22, TSR1, TUBGCP3, IPO13, MRPL39, MAPK8, LYPLAL1, CITED2, PHC2,
EFCAB12, KAT2A, CLCN2, TNFAIP3, KRT18, AZIN2, AIRE, PANX1, ENO1, CARNMT1, SEC14L4, IFT20, CCDC68, GRIP1, VDR, CIAO2A, SNF8, ZNF540, KLF6, PCYT1B, DLG5, NRTN, SSB, TKTL1, KIF26A,
TKFC, ATP7A, GALC, TMUB2, SMARCAL1, STK31, CTTNBP2, VSNL1, POR, ZNF329, HOXA13, MMP25, REC8, RIN1, CAPN9, LTB4R, WAPL, TCL1B, CSF2RA, SAMM50, ERCC4, ARHGAP42, ZNF615, CIPC, EPB41,
KCNQ2, LZTFL1, PLEC, TMPRSS11F, CLCA1, ACVR2A, EMILIN3, CACNA2D4, NDUFAF4, PBX4, NSMF, DPP4, SYNGR4, CARD9, ARHGAP26, KLHDC9, VARS2, CENATAC, ABHD16B, PSMG2, CLIC3, FBXL9P, TMEM106B, CA11, TST,
RIBC2, SIGIRR, AP1B1, GAREM2, SLC25A3, CXCL2, TMEM209, ERGIC3, MYD88, C1QTNF5, DNAJC25, LGALS8, ECH1, DDX55, POFUT1, TBCE, AAMDC, PLGRKT, MAGI1, HHEX, VPS18, MEIOB, JUN, GALK2, AHCTF1,
RAX2, GJB2, BPIFC, POLB, TMEM60, CEP170, ZNF620, ATP1A2, KIAA0586, MLH3, RCHY1, EXOC3L1, SMARCAD1, NLRP8, PKN1, PCGF3, XPO6, ATG14, ADCY5, QPCT, ARMC5, SCYL3, BECN1, ASAH1, DIPK2A,
PRKCQ, TBC1D13, GRTP1, TMEM120A, MROH2A, PRIMPOL, PITHD1, DCTD, SAMD4B, TWNK, VCF2, FITM2, MIMS2, MCOLN2, FAF1, RNF170, C2orf68, CFDP1, GPR180, BKGD, HIRIP3, SLC12A2, PLBD2, CEP250, HAUS2,
DPM3, VEGFB, ZG16B, NAAA, TOM1, TSPOAP1, DAZAP1, CDCA2, FAM171B, SLC25A45, CEP70, ZNF639, GAL3ST3, SLC9A6, SET, PRSS2, SRSF10, LPAR5, DNAAF5, CREBRF, GARIN1B, EGLN2, GPC3, CCL25, ANKHD1,
MISP, ORC5, SLC35D2, LOC102723971, SPATA4, DALRD3, ACBD6, ST6GALNAC6, HADHB, USHBP1, NFRKB, MAP3K6, SELENOV, MEAK7, C10orf55, RCN2, CHMP4B, PAWR, ISM2, ADAMTSL2, RNF139, KCNK5, ACYP2, HEY1, ZBTB42,
CCDC88B, RALY, ZNF317, USP10, HMGXB4, ETV2, RAPGEF2, PARP12, CYP19A1, NBEA, DOCK6, ZBTB40, ARL6IP6, GDNF, ISOC1, RASIP1, GAA, GFI1, CUTA, TUBG1, TRIM38, DMAP1, C1QTNF9B, CRIP2, THRSP,
TXNDC5, CDC25A, DND1, TET2, LRRC47, PDHX, KBTBD4, TBC1D19, RRAS2, VPS4B, SPIDR, PLD6, NUP93, SPOP, BMP1, DET1, POLR3F, MACO1, FAHD1, ALDOC, APEX2, DLG1, SLU7, CSNK1G2, AKR1D1,
G6PC1, TCTN3, RFX7, AKR1C2, KHDRBS1, FOXO4, IST1, FABP3, PRKCI, NACA2, ARHGEF2, JADE1, PLA2G4C, PAX9, RRBP1, GNG8, DHX16, FHOD1, SSBP2, SEPTIN7, PHIP, MAFK, MLEC, BRPF3, CDYL,
P2RY1, MMP24OS, C5orf22, XYLT1, ANKRD11, CDK5RAP3, ABHD11, HSH2D, TDRKH, ABCD3, HTATIP2, GLS, CNNM4, TMEM205, SDC1, LHX9, SALL2, DUSP3, RAB39A, CCDC51, STOML1, LAMA3, LNP1, SMOX, ZNF416,
NR2E1, NFE2L3, TRAJ11, PTGDS, GMCL1, RERE, DSG2, LZTS2, MED31, KAT5, STK17A, ASTL, PRDM12, PRKAR2A, PRKAR1A, KCTD7, SHB, SLC43A2, SLC5A5, C19orf25, GTF2H4, YPEL5, EBPL, TMEM26, ATP6V0C,
CHST3, RAPGEF1, ZNF70, FZD10, ZNF225, CPSF4L, PUS7L, NEMP2, UTP25, STX5, MOCS2, B3GNT8, INSM1, FANCC, ERCC1, QTGAL, HDAC9, ACADM, TDG, SECISBP2, POU2F3, CRAT, RALGDS, RBM48, UTP23,
IREB2, CSPP1, MFAP3, APP, ZFP30, FICD, KLK6, RMC1, DNER, TESMIN, NTNG1, CHRNB2, LENG1, PON3, GOLGA5, PLK4, ARHGEF17, STAT4, TNFRSF14, TEF, MARK4, EMP2, MED8, MRPL3, CTF1,
DERA, JTB, SREK1IP1, RBBP4, AQP3, TRIM58, SMURF1, TMEM234, PTAFR, PLSCR1, GDAP2, IPO4, FHIP2B, ZNF571, CDH2, FGFRL1, AMD1, ZBTB7A, KLHL28, STRA6, MYL5, TMEM258, MT2A, ZMYM4, C8orf88,
ARHGAP45, ACTR2, PRPF40B, TMPRSS4, RPS7, C1orf35, MLLT3, TYW3, POLR1A, AK7, CCDC38, JMJD6, ARFIP1, ADRA1B, SPATA2L, CARD10, STK3, RAD51, AGBL2, TCAIM, TIFA, GGT7, CREM, WFIKKN2, TRAPPC14,
CDH15, ACE, TMSB4X, EPPK1, ZC3H10, SETD3, PLB1, VPS4A, SOX7, CBX1, DYNLL1, KALRN, PLEKHG3, LCN12, RNF212B, IRX4, UBXN10, IDH3G, CBFA2T3, DDIT4, KMT5B, CLN6, TADA3, C1GALT1C1L, HYI,
GDPD3, SLC27A3, FASTKD5, ADRM1, KAT6B, CAVIN1, INSRR, CAPNS1, RMI2, METAP1, STAU2, CCDC13, MAD2L2, ALDH1A3, TMEM9, SLC22A23, CHRM4, ACTB, CALML5, MOB3C, ATP6V0D1, ALDH6A1, PDIA5, CCAR1, HDAC8,
PGM2L1, ARL16, RTL8C, ARAP3, GNG3, DDX24, PPP1R35, PHF5A, SCD5, MAGEF1, CACYBP, WRNIP1, MPIG6B, TTC33, ECE1, CRISP1, SYT17, TTC22, PAFAH1B1, COG7, RAB27A, CHKA, CLN3, UBTD2, SULT2A1,
SRL, ATP11A, HTR7, LIG1, AKTIP, RALGPS1, MON1B, MRPL12, MRPS22, GRB10, GNG11, CCDC150, CREB5, NOP2, FKBPL, PEX14, OTULIN, APCDD1, SLC12A6, FAS, LMO7, NEK7, EXTL1, CALR3, FAM168A,
GTF2IRD1, XBP1, MYO18B, KANK3, SNAP47, COMMD6, SPATA2, ACOT12, WWOX, ZDHHC16, C3orf38, ABHD2, SPACA9, THPO, ZNF570, ENTPD4, KPNA3, ASAP3, CIDEA, FARP2, SLC44A2, FBN3, GADD45GIP1, AHSA1, CCN5,
PANK2, HS1BP3, DYNLT2, BIRC7, EPCAM, CHST14, NACC2, VPS29, SETD1B, DYNLT5, INKA1, MRTFA, PLA2G15, USP25, CYP26B1, KLHDC7A, H4C1, MACROH2A1, IL6ST, ZNF217, RAB11FIP2, SUDS3, ARMCX4, CMTM7, TANGO2,
ENKD1, MDFIC, PIK3CA, FBXL7, NCK1, SLC16A5, SPSB2, PTGR2, SLX4, H2BC17, ZNF827, NARS1, TBX1, DOCK10, USP5, PGCKA1, CAMK2N2, CRX, KCNJ8, HOXB1, TNFRSF1A, ACE2, NOVA1, HERPUD2, CLDN5,
SAMD12, WTIP, HSBP1, DUS1L, ERV3-1, RNF122, DDX27, RPS6, ACTR3, PUF60, NDUFA13, ZNRF1, PLLP, NFATC4, PTDSS2, SLC66A3, VSIR, TGM2, NDUFAF5, GAL, SPNS2, TVP23B, AQP1, KLHL20, TSHR,
WIF1, RIT1, L3MBTL2, UEVLD, TSNAXIP1, TM9SF2, MSH6, ZNF878, HPN, POLR3D, IQANK1, SIX2, IFITM5, NHP2, INTS7, DUSP22, CHI3L2, KRAS, AFF3, KCTD1, IDH3A, TAF8, KIAA2012, COQ7, ACAA1,
BOD1L1, PRCC, CIMAP1C, NECAP2, UBE4B, CACNB2, TMEM164, TLE4, CLUL1, CADPS2, SP5, MOGAT3, PEDS1, DELE1, PDCD6, ESF1, STARD6, ZNF843, SLC61A1, GBE1, EIF4A1, SEPHS2, DCTN4, TLN1, NFIX,
RBM15B, PI4K2B, PSMD13, NT5C, LRP5, CTDP1, EFCAB7, ZFP91, TRIM8, SPIN4, GPHA2, SLC25A42, KLHDC10, GLB1L, CNIH1, LAMTOR1, ARHGAP9, MFAP1, CCDC8, NUP50, EEF2KMT, CFAP107, HECTD4, MMP17, M6PR,
CDC20B, CCKBR, ARNT2, SLC25A40, EPHA3, JAKMIP1, MORN5, CCDC71L, TUBA3C, B4GALNT1, ITGAL, ZBED8, WASF1, DPPA5, ATP5PB, RSAD1, C1orf122, CCNY, FBXL20, BCAN, ZNF41, NEK10, CCNL1, MISP3, AXDND1,
CHN1, USP27X, H2AZ1, BAP1, FAM13A, SYVN1, MEF2B, DCAF16, P2RX1, POP7, ADAMTS4, FZD7, RBMX2, POLD3, CA14, LBHD1, PABIR1, GNG4, RFESD, ASPSCR1, CENPH, TAL1, SPSB3, CDC42EP2, USP22,
RET, BCL11B, GPR152, RFFL, RABEPK, ZSCAN32, TAF7, ASPDH, DRD2, SMIM41, NTNG2, OGFOD3, CHCHD7, GTF3C1, MEX3A, FRMD3, ZBTB7B, GFPT1, SAMD15, KIF4A, EFHD1, BNIP2, FXYD2, ZC2HC1A, TMEM130,
BLOC1S2, DRG2, SCRT2, BET1, ERCC6L, SLC7A5, DCAF15, ENOSF1, MYSM1, PRKD1, SH3BP5, SLC26A11, GSTCD, NDUFA6, LY6D, CCT7, EDA, FTL, SNX31, PHF20, TGM5, ING2, PHLDA2, ZNF469, TPRN,
SLURP2, SKP2, SLC29A2, STARD9, HSDL2, SHROOM2, BAIAP2L1, HNRNPDL, CDYL2, ZSWIM7, HPS4, ALG2, GARS1, EDNRB, PSMC2, AGPS, KCNMB3, RNF214, RNF186, HEATR5B, SH2B3, RBM39, PTCHD1, SNX6, WBP1L,
ICA1, CTSS, NUDT17, PLXNA1, TRPC1, ARF6, FBXW8, PAPSS1, BRD3OS, SLC35D1, ANKS3, SARDH, NR1I3, KANSL1, GTF3C3, UBAP2, BRD8, KCND2, BSDC1, ACOT13, GATA5, RRP12, MED10, SMYD5, SEMA3E

Transcription factor: NR2F1 (nuclear receptor subfamily 2 group F member 1)
